NASP
Homo sapiens, miEAA, miRTarBase mature

microRNAs (26):
hsa-miR-6756-3p, hsa-miR-607, hsa-miR-455-3p, hsa-miR-516b-5p, hsa-miR-3978, hsa-miR-6871-3p, hsa-miR-155-5p, hsa-miR-5682, hsa-miR-29c-3p, hsa-miR-34a-5p, hsa-miR-186-5p, hsa-miR-1910-5p, hsa-miR-6124, hsa-miR-29a-3p, hsa-miR-124-3p, hsa-miR-3127-3p, hsa-miR-29b-3p, hsa-miR-570-3p, hsa-miR-484, hsa-miR-212-5p, hsa-miR-93-3p, hsa-miR-504-3p, hsa-miR-3148, hsa-miR-767-5p, hsa-miR-24-3p,
hsa-miR-122-5p
